Organism: Homo sapiens
Source: Harmonizome dataset TargetScan Predicted Nonconserved microRNA Targets
Set type: microRNA
Association: target gene-microRNA associations predicted using nonconserved miRNA seed sequences
Measurement: association by computational motif search

Genes (307):
TMEM185B OAS3 SEM1 SMC3 GLCCI1 MED21 ATL2 CSRNP1 PRTFDC1 DEK CCL18 LCTL NGEF ZPBP2 GBP1 TSLP GBP3 DISC1 CXCL6 FTO ATF1 VDAC3 CD40 SLC25A15 ZC3H12C
CAPZA2 TMEM182 TRIM22 METTL15 PHF6 SIGLEC5 POLA1 EGFL6 ZNF660 SYPL1 CDNF CRIM1 SLC30A8 NDUFB3 PLTP ZNF680 XKR4 STAG3L4 XIAP THSD7A RNF103 AHI1 PITPNC1 OPRM1 SNAPC3
PLSCR4 ZBTB39 TIMP4 PABIR3 ATG5 CCDC138 NECAB1 RGS21 IRF2BPL DCAF10 RAD51B MXRA5 HK2 DMAC2L CNBP NDUFC1 HERC2 DNAJC21 FAM171B ANGPTL3 CREM PAIP2 NET1 ATL1 NALF1
LUZP2 GH2 CDC42 LNP1 TRMT10B TSHZ3 MEGF10 GADD45A CHM KRABD4 NFATC1 AIMP2 BMPER ITFG1 RNASEH2B TCF7 MAP4K4 POGLUT3 ABRAXAS1 CFHR5 LINC02694 TRAPPC13 CSMD3 TOB1 AP2B1
TMEM230 NRBF2 PCBD2 MED4 HIF1A TRMT13 TLL1 NUDT21 EVI2A TRDN KCNC4 ARPP21 PCDHB7 PRPF4 CAMTA1 SAP18 KLHL24 UGDH DEDD2 USP47 OLFM3 GDAP1 FAM161A TBX22 RALGPS2
DACH1 SRSF1 TLR6 AKT2 ZNF449 PEF1 SMIM17 CHMP5 HLA-E TRIM5 KCTD20 SNX32 HSD17B12 DDHD1 DSN1 ZC2HC1A TMEM50A CHST3 MCHR2 PCDHB4 CEP112 HS3ST4 PARP12 RCOR1 KLHL41
ESRP1 QPCT VAV3 DARS2 COPS4 CALCB POLR2L NRG1 ZNF781 TRAK1 S100A7A KCNK10 OMD PLAAT1 NSD3 GALNT11 MTRF1L CTTNBP2 BNIP2 CT62 CTNNA2 CPLANE1 PRR23B VAMP4 PDE10A
CHRDL1 IFNA7 PTPRK ZNF250 CMTR2 PTK2 MYOF RNF130 TCP11L2 PLEKHA5 CMKLR2 CADM2 CALHM5 ZSWIM7 CTCF FBXW12 FRYL CTBP2 ZNF571 NFYA FGF6 MTRF1 C2orf80 LIMD1 RNF170
XPNPEP3 GDE1 ENSA FEZF1 TBC1D8B SLC1A3 EDNRA MBTPS2 SEPSECS NEURL1B KLHDC2 DENND6A ZNF180 ARSB OTOGL IFNA14 TAFA1 MAK NGDN ATP8B4 CXorf38 DCP2 PRND COG6 CXCL11
NRP1 GNAT1 PELI2 TMEM64 NAPEPLD ENTPD8 RFK REP15 MTFR1 DEDD QKI PLAG1 AGO3 N4BP2L1 NFYB TMOD3 RFFL CDY1B TFCP2 TMTC1 BMP7 EHD3 AGTR2 RBM11 AHCYL2
CDY1 TOR1AIP2 SMAD2 LCOR DIAPH3 NEBL PDE1A LOC100130357 POC1B USP6NL LPIN2 TCF19 BAZ1B DDHD2 RNF213 STAMBP FAM20B ZSCAN18 CRISP2 GSTM2 TMEM67 NEU3 BMAL1 ASCC3 MYOZ1
UBE2D4 HEPHL1 PDILT ZDHHC17 CPD RNASEH2C GP5 PCDHA12 PCDHA11 PCDHA10 BIRC2 PCDHAC2 GDAP2 PCDHA9 PLA2G4C SMARCE1 EYA4 POTEM PCDHAC1 MACF1 PTRHD1 PCDHA13 PCDHA2 PCDHA3 PCDHA1
PCDHA6 PCDHA7 PCDHA4 KIF5A PCDHA5 PCDHA8 PDE1C

Gene list: hsa-miR-1322
microRNA 1322. microRNAs (miRNAs) are short (20-24 nt) non-coding RNAs that are involved in post-transcriptional regulation of gene expression in multicellular organisms by affecting both the stability and translation of mRNAs. miRNAs are transcribed by RNA polymerase II as part of capped and polyadenylated primary transcripts (pri-miRNAs) that can be either protein-coding or non-coding. The primary transcript is cleaved by the Drosha ribonuclease III enzyme to produce an approximately 70-nt stem-loop precursor miRNA (pre-miRNA), which is further cleaved by the cytoplasmic Dicer ribonuclease to generate the mature miRNA and antisense miRNA star (miRNA*) products. The mature miRNA is incorporated into a RNA-induced silencing complex (RISC), which recognizes target mRNAs through imperfect base pairing with the miRNA and most commonly results in translational inhibition or destabilization of the target mRNA. The RefSeq represents the predicted microRNA stem-loop. [provided by RefSeq, Sep 2009] (NCBI Entrez Gene Database, 100302166)
Link: http://www.targetscan.org/cgi-bin/targetscan/vert_70/targetscan.cgi?mirg=hsa-miR-1322
